GO term: 5'-3' DNA/RNA helicase activity
Species: Canis lupus familiaris
Database: Gene Ontology annotations
Description: Unwinding of a DNA/RNA duplex in the 5' to 3' direction, driven by ATP hydrolysis.
Identifier: GO:0033678
Synonyms: 5' to 3' DNA/RNA helicase activity; ATP-dependent 5' to 3' DNA/RNA helicase activity; ATP-dependent 5'-3' DNA/RNA helicase activity
Parent terms: is a DNA/RNA helicase activity
Aspect: molecular function
Evidence codes: IEA electronic annotation

Genes annotated directly (3):
- PIF1 (PIF1 5'-to-3' DNA helicase): enables, IEA
- SETX (senataxin): enables, IEA
- UPF1 (UPF1 RNA helicase and ATPase): enables, IEA
